Organism: Schizosaccharomyces pombe
Source: PomBase single-locus phenotype annotations

Genes whose perturbation gives this phenotype (1):
- erg25 (C-4 methylsterol oxidase): erg25+ (wild_type, Overexpression, microscopy) PMID:31217286

Phenotype: normal actin cable morphology during mitotic interphase
A physical cellular phenotype observed in the vegetative growth phase of the life cycle in which the size, shape, and structure of actin cables are normal during mitotic interphase (i.e. indistinguishable from wild type).
Identifier: FYPO:0008169
Parent terms: is a normal actin cable morphology
